GO term: (N-acetylneuraminyl)-galactosylglucosylceramide N-acetylgalactosaminyltransferase activity
Species: Rattus norvegicus
Database: Gene Ontology annotations
Description: Catalysis of the reaction: UDP-N-acetyl-D-galactosamine + (N-acetylneuraminyl)-D-galactosyl-D-glucosylceramide = UDP + N-acetyl-D-galactosaminyl-(N-acetylneuraminyl)-D-galactosyl-D-glucosylceramide.
Identifier: GO:0003947
Parent terms: is a acetylgalactosaminyltransferase activity
Aspect: molecular function
Evidence codes: EXP inferred from experiment; IDA direct assay; IEA electronic annotation; ISO sequence orthology; ISS sequence or structural similarity

Genes annotated directly (1):
- B4galnt1 (beta-1,4-N-acetyl-galactosaminyl transferase 1): enables, IDA PMID:1606358; EXP PMID:3140234; EXP PMID:7980468; IEA; 2 more
